Organism: Xenopus laevis
Source: Gene Ontology annotations
Aspect: biological process
Further genes annotated only to more specific terms: 1097
Evidence codes: ISS sequence or structural similarity

Genes annotated directly (1):
- dxo.L (decapping exoribonuclease L homeolog): acts upstream of or within, ISS

GO term: nucleic acid metabolic process
Any cellular metabolic process involving nucleic acids.
Identifier: GO:0090304
Parent terms: is a nucleobase-containing compound metabolic process; is a macromolecule metabolic process
Child terms with annotated genes: DNA metabolic process (319); RNA metabolic process (797); nucleic acid biosynthetic process (678); nucleic acid catabolic process (96)
